Phenotype: abnormal interferon-beta secretion
Species: Mus musculus
Database: Mouse Genome Informatics, Mammalian Phenotype annotations of single-gene genotypes
Description: anomaly in the production or release of one of the type I interferons produced by fibroblasts in response to stimulation by live or inactivated virus or by double-stranded RNA with antiviral, antiproliferative, and immunomodulating activity
Identifier: MP:0008558
Synonyms: abnormal beta-IFN secretion; abnormal beta-interferon secretion; abnormal IFN-beta secretion
Parent terms: is a abnormal interferon type I secretion
Child terms with annotated genes: increased interferon-beta secretion (22); decreased interferon-beta secretion (33)

Genes whose perturbation gives this phenotype (1):
- Sting1 (stimulator of interferon response cGAMP interactor 1): Sting1<gt>/Sting1<gt> PMID:38860764

Further genes annotated to more specific terms (53):
- Aim2 (absent in melanoma 2)
- Arhgef2 (Rho/Rac guanine nucleotide exchange factor 2)
- Atg9a (autophagy related 9A)
- Cc2d1a (coiled-coil and C2 domain containing 1A)
- Ccdc50 (coiled-coil domain containing 50)
- Cd200r1 (CD200 receptor 1)
- Cpsf6 (cleavage and polyadenylation specific factor 6)
- Ddx19b (DEAD box helicase 19b)
- Ddx46 (DEAD box helicase 46)
- Dhx58 (DExH-box helicase 58)
- Hcfc2 (host cell factor C2)
- Ifi204 (interferon activated gene 204)
- Ifi207 (interferon activated gene 207)
- Ifih1 (interferon induced with helicase C domain 1)
- Ifnar1 (interferon (alpha and beta) receptor 1)
- Ifnar2 (interferon (alpha and beta) receptor 2)
- Inpp5d (inositol polyphosphate-5-phosphatase D)
- Irak4 (interleukin-1 receptor-associated kinase 4)
- Irf1 (interferon regulatory factor 1)
- Irf7 (interferon regulatory factor 7)
- Itgb2 (integrin beta 2)
- Khsrp (KH-type splicing regulatory protein)
- Lrrc8e (leucine rich repeat containing 8 family, member E)
- Map3k8 (mitogen-activated protein kinase kinase kinase 8)
- Mavs (mitochondrial antiviral signaling protein)
- Mex3c (mex3 RNA binding family member C)
- Msr1 (macrophage scavenger receptor 1)
- Nlrc5 (NLR family, CARD domain containing 5)
- Nlrx1 (NLR family member X1)
- Otud3 (OTU domain containing 3)
- Peli1 (pellino 1)
- Ptgs2os (prostaglandin-endoperoxide synthase 2, opposite strand)
- Pycard (PYD and CARD domain containing)
- Rnf115 (ring finger protein 115)
- Rnf122 (ring finger protein 122)
- Rsad2 (radical S-adenosyl methionine domain containing 2)
- Slc15a4 (solute carrier family 15, member 4)
- Tbk1 (TANK-binding kinase 1)
- Ticam1 (TIR domain containing adaptor molecule 1)
- Tlr3 (toll-like receptor 3)
- Tlr4 (toll-like receptor 4)
- Tlr9 (toll-like receptor 9)
- Tradd (TNFRSF1A-associated via death domain)
- Tril (TLR4 interactor with leucine-rich repeats)
- Trim13 (tripartite motif-containing 13)
- Trim14 (tripartite motif-containing 14)
- Trim29 (tripartite motif-containing 29)
- Trim65 (tripartite motif-containing 65)
- Trim8 (tripartite motif-containing 8)
- Ube2s (ubiquitin-conjugating enzyme E2S)
- Usp20 (ubiquitin specific peptidase 20)
- Usp49 (ubiquitin specific peptidase 49)
- Zc3h7ait
